abnormal vertebral spinous process morphology
Mus musculus (genes given as human orthologs), Harmonizome dataset MPO Gene-Phenotype Associations

any structural anomaly of the dorsal projection of the vertebral arch that projects backward and downward from the junction of the laminae, and serves for the attachment of muscles and ligaments (Mammalian Phenotype Ontology, MP_0004601)

Link: http://www.informatics.jax.org/searches/Phat.cgi?id=MP:0004601
Set type: phenotype
Association: gene-phenotype associations from phenotyping studies of knockout mice
Measurement: association by various assays depending on phenotype

Genes (12):
BMP4, BMP5, CDX1, COL12A1, GRHL3, LASP1, MDFI, PIP4K2B, POFUT1, RARG, RPL38, TWSG1
